miRNA metabolic process
Bos taurus, Gene Ontology annotations

The chemical reactions and pathways involving miRNA, microRNA, a class of single-stranded RNA molecules of about 21-23 nucleotides in length, which regulates gene expression.

Identifier: GO:0010586
Synonyms: microRNA metabolic process
Parent terms: is a RNA metabolic process
Child terms with annotated genes: miRNA catabolic process (13); miRNA transcription (1)
Aspect: biological process
Evidence codes: IEA electronic annotation

Genes annotated directly (3):
- DDX17 (DEAD-box helicase 17): involved in, IEA
- TUT4 (terminal uridylyl transferase 4): involved in, IEA
- TUT7 (terminal uridylyl transferase 7): involved in, IEA

Further genes annotated to more specific terms (12):
LIN28A, LOC132343864, TENT2, PARN, DIS3L2, ELOC, LOC132343974, G3MXN8, SND1, LIN28B, E1BJ20, ZC3H12A
